Organism: Schizosaccharomyces pombe
Source: Gene Ontology annotations
Aspect: biological process
Evidence codes: IGI genetic interaction

Genes annotated directly (1):
- pyp1 (protein tyrosine phosphatase Pyp1): involved in, IGI with wis1 PMID:9321395

Further genes annotated to more specific terms (12):
- ptc1 (serine/threonine protein phosphatase PP2C catalytic subunit Ptc1)
- mpr1 (histidine-containing response regulator phosphotransferase Mpr1)
- tdh1 (glyceraldehyde-3-phosphate dehydrogenase Tdh1)
- cpc2 (40S ribosomal protein RACK1)
- rnc1 (RNA-binding protein Rnc1)
- ptc3 (protein phosphatase PP2C catalytic subunit Ptc3)
- mak2 (phosphorelay sensor kinase Mak2)
- ptc4 (mitochondrial serine/threonine protein phosphatase PP2C catalytic subunit Ptc4)
- tpx1 (thioredoxin peroxidase Tpx1)
- pyp2 (protein tyrosine phosphatase Pyp2)
- mcs4 (response regulator Mcs4)
- mak3 (phosphorelay sensor kinase Mak3)

GO term: regulation of p38MAPK cascade
Any process that modulates the frequency, rate or extent of p38MAPK cascade.
Identifier: GO:1900744
Synonyms: regulation of p38 cascade; regulation of p38 MAPK cascade
Parent terms: is a regulation of MAPK cascade
Regulates: regulates p38MAPK cascade
Child terms with annotated genes: positive regulation of p38MAPK cascade (6); negative regulation of p38MAPK cascade (7)
